# PMC3729218 F4

Organism: Homo sapiens
Source: Enrichr library PFOCR Pathways 2023
Set type: genes read from a pathway figure of a published paper
Resource: https://pfocr.wikipathways.org/

Genes (9):
EGFR, MUC2, AQP3, EREG, TLR9, YIPF6, XBP1, ATF6, AREG

Study: PMC3729218
